# pancreas mesenchyme

Organism: Mus musculus
Source: Alliance of Genome Resources curated wild-type expression
Aspect: anatomical structure

Genes expressed here (93):
- Adamts10 (ADAM metallopeptidase with thrombospondin type 1 motif 10): (TS23, RNA in situ) PMID:15355968; (TS25, RNA in situ) PMID:15355968
- Akap12 (A kinase anchor protein 12): (TS22, RNA in situ) PMID:18554416
- Alcam (activated leukocyte cell adhesion molecule): (TS22, RNA in situ) PMID:18554416
- Arc (activity regulated cytoskeletal-associated protein): (TS22, RNA in situ) PMID:18554416
- Axin2 (axin 2): (TS21, knock-in reporter) PMID:18452912; (TS23, knock-in reporter) PMID:18452912
- Bgn (biglycan): (TS23, RNA in situ) PMID:12799472; (TS22, RNA in situ) PMID:18554416
- Bsg (basigin): (TS23, RNA in situ) PMID:9639355
- Cd34 (CD34 antigen): (TS22, RNA in situ) PMID:18554416
- Cdkn1c (cyclin dependent kinase inhibitor 1C): (TS20, immunohistochemistry) PMID:16899237; (TS22, RNA in situ) PMID:18554416
- Ceacam1 (CEA cell adhesion molecule 1): (TS23, immunohistochemistry) PMID:8896983
- Col14a1 (collagen, type XIV, alpha 1): (TS22, RNA in situ) PMID:18554416
- Col15a1 (collagen, type XV, alpha 1): (TS22, RNA in situ) PMID:18554416
- Col1a1 (collagen, type I, alpha 1): (TS22, RNA in situ) PMID:18554416
- Col1a2 (collagen, type I, alpha 2): (TS22, RNA in situ) PMID:18554416
- Col3a1 (collagen, type III, alpha 1): (TS22, RNA in situ) PMID:18554416
- Col5a2 (collagen, type V, alpha 2): (TS22, RNA in situ) PMID:18554416
- Col6a1 (collagen, type VI, alpha 1): (TS22, RNA in situ) PMID:18554416
- Creb3l1 (cAMP responsive element binding protein 3-like 1): (TS22, RNA in situ) PMID:21362171
- Ctnnb1 (catenin beta 1): (TS20, immunohistochemistry) PMID:18452912
- Cxcl12 (C-X-C motif chemokine ligand 12): (TS22, RNA in situ) PMID:20003423
- Dcn (decorin): (TS22, RNA in situ) PMID:18554416
- Eln (elastin): (TS22, RNA in situ) PMID:18554416
- Emilin1 (elastin microfibril interfacer 1): (TS22, RNA in situ) PMID:18554416
- Ets1 (Ets proto-oncogene 1, transcription factor): (TS22, RNA in situ) PMID:18554416
- Eva1b (eva-1 homolog B): (TS22, RNA in situ) PMID:18554416
- Fbln2 (fibulin 2): (TS22, RNA in situ) PMID:18554416
- Fbn2 (fibrillin 2): (TS22, RNA in situ) PMID:18554416
- Fgf7 (fibroblast growth factor 7): (TS22, RNA in situ) PMID:7655084
- Foxd3 (forkhead box D3): (TS20, immunohistochemistry) PMID:16750430; (TS23, immunohistochemistry) PMID:16750430
- Foxf1 (forkhead box F1): (TS23, knock-in reporter) PMID:12711542
- Gas1 (growth arrest specific 1): (TS22, RNA in situ) PMID:18554416
- Gpc6 (glypican 6): (TS21, RNA in situ) PMID:10480909
- Gsn (gelsolin): (TS22, RNA in situ) PMID:18554416
- Gypc (glycophorin C): (TS22, RNA in situ) PMID:18554416
- Hgf (hepatocyte growth factor): (TS21, RNA in situ) PMID:8408200
- Hmgn2 (high mobility group nucleosomal binding domain 2): (TS22, RNA in situ) PMID:9727833
- Hoxa6 (homeobox A6): (TS20, RNA in situ) PMID:26450967
- Hoxb6 (homeobox B6): (TS20, RNA in situ) PMID:26450967
- Hoxc6 (homeobox C6): (TS20, RNA in situ) PMID:26450967
- Igf2 (insulin-like growth factor 2): (TS22, RNA in situ) PMID:18554416
- Igfbp5 (insulin-like growth factor binding protein 5): (TS22, RNA in situ) PMID:18554416
- Isl1 (ISL1 transcription factor, LIM/homeodomain): (TS20, immunohistochemistry) PMID:23006325; (TS22, RNA in situ) PMID:17609113
- Isl2 (insulin related protein 2 (islet 2)): (TS20, immunohistochemistry) PMID:23006325
- Itih2 (inter-alpha trypsin inhibitor, heavy chain 2): (TS22, RNA in situ) PMID:18554416
- Klf4 (Kruppel-like transcription factor 4 (gut)): (TS22, RNA in situ) PMID:18554416
- Loxl3 (lysyl oxidase-like 3): (TS22, RNA in situ) PMID:18554416
- Lrg1 (leucine-rich alpha-2-glycoprotein 1): (TS22, RNA in situ) PMID:18554416
- Mdk (midkine): (TS22, immunohistochemistry) PMID:7867507
- Meis1 (Meis homeobox 1): (TS22, RNA in situ) PMID:18554416
- Mfap2 (microfibrillar-associated protein 2): (TS22, RNA in situ) PMID:18554416
- Mmp2 (matrix metallopeptidase 2): (TS22, RNA in situ) PMID:1373140
- Myorg (myogenesis regulating glycosidase (putative)): (TS22, RNA in situ) PMID:21362171
- Neo1 (neogenin): (TS22, immunohistochemistry) PMID:16552762
- Nes (nestin): (TS23, immunohistochemistry) PMID:14706695; (TS20, immunohistochemistry) PMID:14706695
- Nfib (nuclear factor I/B): (TS22, RNA in situ) PMID:18554416
- Nhp2 (NHP2 ribonucleoprotein): (TS22, RNA in situ) PMID:18554416
- Nid1 (nidogen 1): (TS22, RNA in situ) PMID:18554416
- Nkx2-3 (NK2 homeobox 3): (TS22, RNA in situ) PMID:18554416
- Ogn (osteoglycin): (TS22, RNA in situ) PMID:18554416
- Olfml3 (olfactomedin-like 3): (TS22, RNA in situ) PMID:18554416
- Osr1 (odd-skipped related transcription factor 1): (TS22, RNA in situ) PMID:17609113
- Osr2 (odd-skipped related 2): (TS22, RNA in situ) PMID:17609113
- Pcdh1 (protocadherin 1): (TS22, RNA in situ) PMID:21362171
- Plagl1 (pleiomorphic adenoma gene-like 1): (TS21, RNA in situ) PMID:21305342; (TS23, RNA in situ) PMID:21305342
- Prrx1 (paired related homeobox 1): (TS22, RNA in situ) PMID:18554416; (TS22, RNA in situ) PMID:17609113
- Ptn (pleiotrophin): (TS22, immunohistochemistry) PMID:7867507
- Pygo1 (pygopus 1): (TS21, immunohistochemistry) PMID:18452912
- Pygo2 (pygopus 2): (TS23, immunohistochemistry) PMID:18452912; (TS20, immunohistochemistry) PMID:18452912; 2 more
- Qsox1 (quiescin Q6 sulfhydryl oxidase 1): (TS24, immunohistochemistry) PMID:18034316; (TS21, immunohistochemistry) PMID:18034316
- Rcn3 (reticulocalbin 3, EF-hand calcium binding domain): (TS22, RNA in situ) PMID:18554416
- Rgs5 (regulator of G-protein signaling 5): (TS22, RNA in situ) PMID:18554416
- Rian (RNA imprinted and accumulated in nucleus): (TS23, RNA in situ) PMID:21305344
- S100a11 (S100 calcium binding protein A11): (TS22, RNA in situ) PMID:18554416
- Scara3 (scavenger receptor class A, member 3): (TS22, RNA in situ) PMID:18554416
- Sdc1 (syndecan 1): (TS22, immunohistochemistry) PMID:7867507
- Sdc2 (syndecan 2): (TS21, immunohistochemistry) PMID:8187643
- Serping1 (serine (or cysteine) peptidase inhibitor, clade G, member 1): (TS22, RNA in situ) PMID:18554416
- Sfrp1 (secreted frizzled-related protein 1): (TS22, RNA in situ) PMID:18554416
- Sparcl1 (SPARC-like 1): (TS22, RNA in situ) PMID:18554416
- Syt6 (synaptotagmin VI): (TS22, RNA in situ) PMID:18554416
- Tagln (transgelin): (TS22, RNA in situ) PMID:18554416
- Tbx2 (T-box 2): (TS21, RNA in situ) PMID:21867776; (TS22, RNA in situ) PMID:21867776; 3 more
- Tbx3 (T-box 3): (TS21, RNA in situ) PMID:21867776; (TS22, RNA in situ) PMID:21867776; 4 more
- Tcf21 (transcription factor 21): (TS22, RNA in situ) PMID:9507058
- Tcf7l2 (transcription factor 7 like 2, T cell specific, HMG box): (TS22, RNA in situ) PMID:21362171
- Tgm2 (transglutaminase 2, C polypeptide): (TS22, RNA in situ) PMID:18554416
- Timp3 (tissue inhibitor of metalloproteinase 3): (TS22, RNA in situ) PMID:18554416
- Tle3 (transducin-like enhancer of split 3): (TS20, knock-in reporter) PMID:22434868
- Tlx1 (T cell leukemia, homeobox 1): (TS21, RNA in situ) PMID:11356032; (TS22, RNA in situ) PMID:11356032
- Tmsb4x (thymosin, beta 4, X chromosome): (TS22, RNA in situ) PMID:18554416
- Tpm1 (tropomyosin 1, alpha): (TS22, RNA in situ) PMID:18554416
- Vim (vimentin): (TS26, immunohistochemistry) PMID:19223297
- Wnt5a (WNT family member 5A): (TS22, RNA in situ) PMID:26450967

Identifier: EMAPA:26220
Parent terms: is a foregut-midgut junction mesenchyme; part of pancreas
